Organism: Homo sapiens
Source: Harmonizome dataset GeneRIF Biological Term Annotations
Set type: biological term
Association: gene-biological term associations from literature-supported statements describing functions of genes
Measurement: association by literature curation

Genes (161):
GPHN, E2F1, AR, PCGF6, RBX1, CFLAR, RAC1, WNT3, LIPE, NFATC1, AKT3, CCND1, FGF19, HFE, EPM2A, EIF2AK2, GBE1, MCL1, PROC, CAMK4, CREB1, PPM1F, DOCK4, PARD6A, MYBPC3,
LGR4, PSEN1, FRAT2, ARHGAP31, BRCA1, IGF1, FOXO3, AKAP11, NFKB1, FBXW7, TNF, MYC, UGP2, CDH2, RORA, ITGB1, PHKG2, HDAC2, PPP1R2, TGFB1, PPARGC1A, APC, SLC37A4, PIK3CA, PPP1R3A,
HIF1A, ARHGEF7, MAPK8, IRS1, AXIN1, NDEL1, BTD, ADIPOQ, TLR4, PRKAA2, CUL4A, HIF1AN, DDB1, PTK2, SGK3, STMN3, CDKN2A, HMOX1, MYCN, CDH1, GYS1, G6PC2, GNAQ, MIR149, CXCL8,
KAT5, EIF2AK3, SMURF2, G6PD, DRD2, ZCCHC8, IRS2, CSNK1D, TRIM63, GAA, PYGB, P2RX7, NHLRC1, GCG, MAP2K1, CDC25A, AKT1, TRPV5, FOXO4, CTNNB1, MMP14, ETS1, PHKA1, PPP1R9B, SNCA,
YES1, SCARB1, PRKAG2, DRD3, PIK3R1, PYGM, PGR, SDHAF2, NOS2, MTOR, HNF1B, PDPK1, RAB25, FAS, TRIM29, CSF2, CXCR4, RELN, G6PC3, SLC2A1, PPP1R3C, TRIM7, SMAD3, PRKACA, AKT2,
HNF4A, BTRC, TRIB3, G6PC1, PDE4B, NDRG1, MAPT, PYGL, GNRH2, MAPK3, TP53, CASP3, DPP4, FOXO1, SNAI1, CAPN1, NFE2L2, VWF, SLC2A4, IGF1R, INS, ACTN3, GSK3A, PRKCA, GYG1,
AGL, ULK1, OGT, GLI3, APLN, PTP4A3, CXCL2, IL6, NOX3, CRP, GSK3B

Gene list: glycogen
A polydisperse, highly branched glucan composed of chains of D-glucopyranose residues in alpha(1->4) glycosidic linkage, joined together by alpha(1->6) glycosidic linkages. A small number of alpha(1->3) glycosidic linkages and some cumulative alpha(1->6) links also may occur. The branches in glycogen typically contain 8 to 12 glucose residues. (Chemical Entities of Biological Interest Ontology, CHEBI_28087)
